Disease: X-linked juvenile retinoschisis 1
Species: Homo sapiens
Database: Alliance of Genome Resources disease annotations
Description: A retinoschisis characterized by schisis (splitting) of the neural retina leading to reduced visual acuity in males due that has material basis in the RS1 gene on chromosome Xp22.
Identifier: DOID:0060763
Synonyms: congenital X-linked retinoschisis; juvenile retinoschisis, X chromosome-linked; RS1; X-linked juvenile retinoschisis; X-linked retinoschisis; XLRS
Parent terms: is a X-linked recessive disease; is a retinoschisis
Evidence codes: IAGP association of genotype and phenotype; IEA electronic annotation

Associated genes (1):
- RS1 (retinoschisin 1): implicated via orthology, IEA based on Rs1 (Mmu) | implicated, IAGP
